Organism: Xenopus laevis
Source: Alliance of Genome Resources disease annotations
Evidence codes: IEA electronic annotation

Associated genes (2):
- rarb.L (retinoic acid receptor beta L homeolog): implicated via orthology, IEA based on RARB (Hsa)
- rarb.S (retinoic acid receptor beta S homeolog): implicated via orthology, IEA based on RARB (Hsa)

Disease: syndromic microphthalmia 12
A syndromic microphthalmia characterized by bilateral microphthalmia, pulmonary hypoplasia, and diaphragmatic hernia that has material basis in compound heterozygous or heterozygous mutation in the RARB gene on chromosome 3p24.2.
Identifier: DOID:0111800
Synonyms: MCOPS12; microphthalmia with or without pulmonary hypoplasia, diaphragmatic hernia, and/or cardiac defects
Parent terms: is a autosomal genetic disease; is a syndromic microphthalmia
